GO term: endosome to plasma membrane protein transport
Species: Xenopus tropicalis
Database: Gene Ontology annotations
Description: The directed movement of proteins from the endosome to the plasma membrane in transport vesicles.
Identifier: GO:0099638
Parent terms: is a intracellular protein transport; is a endocytic recycling; is a establishment of protein localization to plasma membrane; is a protein localization to plasma membrane
Child terms with annotated genes: neurotransmitter receptor transport, endosome to plasma membrane (8)
Aspect: biological process
Evidence codes: IBA biological aspect of ancestor; ISS sequence or structural similarity

Genes annotated directly (2):
- trarg1 (trafficking regulator of GLUT4 (SLC2A4) 1): acts upstream of or within, ISS | involved in, IBA
- vps35 (VPS35 retromer complex component): involved in, IBA

Further genes annotated to more specific terms (7):
grip2, rab11a, erbin, scrib, lrrc7, grip1, lrrc1
